Organism: Homo sapiens
Source: HGNC gene groups

Members (3):
- RYR1
- RYR3
- RYR2

Gene group: Ryanodine receptors (RYR)
Ryanodine receptors ( RyRs ) form a class of intracellular calcium channels in various forms of excitable animal tissue like muscles and neurons. It is the major cellular mediator of calcium-induced calcium release (CICR) in animal cells.
Identifier: HGNC group 287
Parent terms: subgroup of Calcium channels; subgroup of Voltage gated ion channels
